GO term: positive regulation of receptor-mediated endocytosis
Species: Rattus norvegicus
Database: Gene Ontology annotations
Description: Any process that activates or increases the frequency, rate or extent of receptor mediated endocytosis, the uptake of external materials by cells, utilizing receptors to ensure specificity of transport.
Identifier: GO:0048260
Synonyms: positive regulation of receptor mediated endocytosis; up regulation of receptor mediated endocytosis; up-regulation of receptor mediated endocytosis; upregulation of receptor mediated endocytosis
Parent terms: is a positive regulation of endocytosis; is a regulation of receptor-mediated endocytosis
Regulates: positively regulates receptor-mediated endocytosis
Child terms with annotated genes: positive regulation of receptor internalization (34); positive regulation of receptor-mediated endocytosis involved in cholesterol transport (2); positive regulation of clathrin-dependent endocytosis (4)
Aspect: biological process
Evidence codes: IBA biological aspect of ancestor; IDA direct assay; IEA electronic annotation; IMP mutant phenotype; ISO sequence orthology; ISS sequence or structural similarity

Genes annotated directly (12):
- Clu (clusterin): involved in, ISS; ISO
- Bicd1 (BICD cargo adaptor 1): involved in, IBA; ISO
- Pld2 (phospholipase D2): involved in, IMP PMID:15470141
- Sgip1 (SH3GL interacting endocytic adaptor 1): acts upstream of or within, ISO | involved in, ISO; ISS PMID:17626015
- Nsf (N-ethylmaleimide sensitive factor, vesicle fusing ATPase): involved in, IMP PMID:21807099
- Syne1 (spectrin repeat containing nuclear envelope protein 1): involved in, IMP PMID:15541315
- Ppt1 (palmitoyl-protein thioesterase 1): involved in, ISO; ISS PMID:8895569
- Il4 (interleukin 4): involved in, IDA (occurs in microglial cell; has input ComplexPortal:CPX-1110; occurs in microglial cell; has input ComplexPortal:CPX-1183) PMID:18941241; IEA; ISO
- Ap2a1 (adaptor related protein complex 2 subunit alpha 1): involved in, IMP PMID:11717353
- Serpine1 (serpin family E member 1): involved in, IMP PMID:8626514; ISO
- Synj1 (synaptojanin 1): involved in, IMP PMID:15821731
- Kif3a (kinesin family member 3a): involved in, IDA PMID:15181154

Genes annotated directly: involved in, IEA; ISO (4):
Cbl, Ccr7, Hip1, Rab21

Genes annotated directly: involved in, ISO (9):
- Vtn (vitronectin)
- Ccl19 (C-C motif chemokine ligand 19)
- H1f1 (H1.1 linker histone, cluster member)
- Tf (transferrin)
- Ldlrap1 (low density lipoprotein receptor adaptor protein 1)
- C3 (complement C3)
- B2m (beta-2 microglobulin)
- Ccl21 (C-C motif chemokine ligand 21)
- Hfe (homeostatic iron regulator)

Further genes annotated to more specific terms (37):
- Ahi1 (Abelson helper integration site 1)
- Angpt1 (angiopoietin 1)
- Anxa2 (annexin A2)
- Ap2m1 (adaptor related protein complex 2 subunit mu 1)
- Apln (apelin)
- Aplnr (apelin receptor)
- App (amyloid beta precursor protein)
- Arrb1 (arrestin, beta 1)
- Arrb2 (arrestin, beta 2)
- Atad1 (ATPase family, AAA domain containing 1)
- Cd63 (Cd63 molecule)
- Dab2 (DAB adaptor protein 2)
- Dgkd (diacylglycerol kinase, delta)
- Dnm2 (dynamin 2)
- Drd2 (dopamine receptor D2)
- Dtnbp1 (dystrobrevin binding protein 1)
- Egf (epidermal growth factor)
- Fmr1 (fragile X messenger ribonucleoprotein 1)
- Grem1 (gremlin 1, DAN family BMP antagonist)
- Hamp (hepcidin antimicrobial peptide)
- Insr (insulin receptor)
- Magi2 (membrane associated guanylate kinase, WW and PDZ domain containing 2)
- Ntf3 (neurotrophin 3)
- Pard3 (par-3 family cell polarity regulator)
- Pcsk9 (proprotein convertase subtilisin/kexin type 9)
- Pick1 (protein interacting with PRKCA 1)
- Plcg2 (phospholipase C, gamma 2)
- Plk2 (polo-like kinase 2)
- Ptpn5 (protein tyrosine phosphatase, non-receptor type 5)
- Sele (selectin E)
- Sfrp4 (secreted frizzled-related protein 4)
- Syk (spleen associated tyrosine kinase)
- Synj2bp (synaptojanin 2 binding protein)
- Tbc1d5 (TBC1 domain family, member 5)
- Vegfa (vascular endothelial growth factor A)
- Wasl (WASP like actin nucleation promoting factor)
- Wnt3a (Wnt family member 3A)
